Relations of Homo sapiens MYO18B in curated interaction databases, through Pathway Commons

MYO18B interacts with ACTB (HPRD) [PMID 12547197]; CRK (IntAct) [PMID 17474147]; CUL9 (BioGRID) [PMID 31343991]; LIG4 (BioGRID) [PMID 35831314]; MAP3K10 (IntAct/BioGRID) [PMID 32707033]; PLEC (IntAct/BioGRID) [PMID 30021884]; PSMC5 (BioGRID/HPRD) [PMID 16499872]; RAC2 (BioGRID) [PMID 31871319]; SRPK2 (BioGRID) [PMID 26167880]; STAU1 (BioGRID) [PMID 30948266]; TNKS2 (IntAct) [PMID 22153077]; TULP3 (IntAct/BioGRID) [PMID 23414517].